GO term: NADP binding
Species: Saccharomyces cerevisiae S288C
Database: Gene Ontology annotations
Description: Binding to nicotinamide-adenine dinucleotide phosphate, a coenzyme involved in many redox and biosynthetic reactions; binding may be to either the oxidized form, NADP+, or the reduced form, NADPH.
Identifier: GO:0050661
Synonyms: nicotinamide adenine dinucleotide phosphate binding
Parent terms: is a adenyl nucleotide binding
Child terms with annotated genes: NADP+ binding (1); NADPH binding (1)
Aspect: molecular function
Evidence codes: IBA biological aspect of ancestor; IEA electronic annotation; ISS sequence or structural similarity

Genes annotated directly (6):
- PAN5 (2-dehydropantoate 2-reductase PAN5): enables, IBA
- ERG24 (delta(14)-sterol reductase): enables, ISS
- GND1 (phosphogluconate dehydrogenase (decarboxylating) GND1): enables, IEA; IBA
- CBS2 (Cbs2p): enables, IBA
- DFR1 (dihydrofolate reductase): enables, IEA; IBA
- GND2 (phosphogluconate dehydrogenase (decarboxylating) GND2): enables, IEA; IBA

Genes annotated directly: enables, IEA (13):
- TYR1 (prephenate dehydrogenase (NADP(+)))
- GLR1 (glutathione-disulfide reductase GLR1)
- TDH1 (glyceraldehyde-3-phosphate dehydrogenase (phosphorylating) TDH1)
- NCP1 (NADPH--hemoprotein reductase)
- HOM6 (homoserine dehydrogenase)
- PRO2 (glutamate-5-semialdehyde dehydrogenase)
- TDH3 (glyceraldehyde-3-phosphate dehydrogenase (phosphorylating) TDH3)
- TAH18 (NAPDH-dependent diflavin reductase)
- RIB7 (2,5-diamino-6-(ribosylamino)-4(3H)-pyrimidinone 5'-phosphate reductase)
- HOM2 (aspartate-semialdehyde dehydrogenase)
- FMO1 (N,N-dimethylaniline monooxygenase)
- TDH2 (glyceraldehyde-3-phosphate dehydrogenase (phosphorylating) TDH2)
- ZWF1 (glucose-6-phosphate dehydrogenase)

Further genes annotated to more specific terms (2):
ARG56, TSC10
